Organism: Homo sapiens
Source: Harmonizome dataset Pathway Commons Protein-Protein Interactions
Set type: interacting protein
Association: protein-protein associations from low-throughput or high-throughput protein-protein interaction data
Measurement: association by data aggregation

Genes (1440):
AAK1, AAMP, AARS1, ABCD1, ABCF1, ABCF3, ACACA, ACAT1, ACIN1, ACLY, ACOT13, ACOT8, ACOT9, ACTA2, ACTB, ACTBL2, ACTG1, ACTG2, ACTL6A, ACTN1, ACTN2, ACTN3, ACTN4, ACTR1A, ACTR2,
ACTR3, ADK, ADNP, AFDN, AFG2A, AFG2B, AFG3L2, AGL, AGO1, AGO2, AGPAT5, AHCY, AHNAK, AHSA1, AIFM1, AIMP1, AIMP2, AKR1C1, ALAD, ALB, ALDH18A1, ALDH1B1, ALDH1L2, ALDH2, ALDH3A2,
ALDOA, ALYREF, AMPD1, ANAPC1, ANK2, ANKFY1, ANLN, ANP32B, ANXA1, ANXA2, ANXA7, AP1B1, AP2A1, AP2A2, AP2B1, AP2M1, AP3B1, APBB1IP, APEH, API5, APOBEC3C, AQR, ARAP1, ARCN1, ARF4,
ARF5, ARF6, ARFGEF2, ARG1, ARHGAP4, ARHGEF1, ARHGEF2, ARHGEF7, ARID1A, ARL2, ARPC3, ARPC4, ATAD1, ATAD3A, ATAD3C, ATG16L1, ATG3, ATG4B, ATG7, ATL3, ATM, ATP1A1, ATP1A2, ATP1A3, ATP1A4,
ATP2A1, ATP2A2, ATP2A3, ATP2B1, ATP2B2, ATP2B3, ATP2B4, ATP4A, ATP5F1A, ATP5F1B, ATP5F1C, ATP6V1A, ATP6V1B2, ATP6V1G2, ATP6V1H, ATR, ATRX, ATXN10, AURKA, AURKB, AZGP1, BABAM1, BABAM2, BACH1, BAG2,
BAG4, BAG6, BAZ1A, BCAS2, BCKDHA, BCL2L2-PABPN1, BCL7C, BCLAF1, BLM, BMP2K, BRD8, BRIX1, BROX, BTAF1, BUB1, BUB1B, BUB3, BZW1, BZW2, C18orf32, C1QBP, C8orf33, CACYBP, CAD, CALR,
CAMK2D, CAND1, CANX, CAP1, CAPG, CAPN2, CAPZA1, CAPZB, CARD9, CARM1, CARS1, CAT, CBR3, CBS, CBX3, CCAR1, CCNB1, CCNT1, CCT2, CCT3, CCT4, CCT5, CCT6A, CCT7, CCT8,
CDC16, CDC23, CDC27, CDC37, CDC5L, CDC73, CDK1, CDK12, CDK3, CDK9, CDKN2AIP, CDSN, CELF2, CFL1, CHD1L, CHD3, CHD4, CHD7, CHD8, CHEK1, CHERP, CHI3L1, CHTOP, CKAP4, CKAP5,
CKB, CLGN, CLIC2, CLIC5, CLNS1A, CLP1, CLTB, CLTC, CLTCL1, CNN2, CNN3, CNOT1, CNOT10, CNOT11, CNOT3, COA6, COLGALT1, COMT, COPA, COPB1, COPB2, COPE, COPG1, COPG2, COPS3,
COPS5, COPS6, CORO1B, CORO1C, CORO7, COXFA4, CPNE1, CPNE3, CPSF1, CPSF2, CPSF3, CPSF4, CPSF6, CPSF7, CPT1A, CSDE1, CSE1L, CSK, CSNK1A1, CSNK1D, CSNK1E, CSNK2A1, CSNK2B, CSTA, CSTB,
CSTF3, CTNNA1, CTPS1, CTPS2, CTSA, CTTN, CUL1, CUL3, CUL4A, CUL4B, CYFIP1, CYFIP2, CYRIA, CYRIB, DAB2, DAP3, DARS1, DAZAP1, DBR1, DCTN1, DCTN2, DDB1, DDOST, DDX1, DDX17,
DDX18, DDX19A, DDX19B, DDX21, DDX23, DDX24, DDX27, DDX39A, DDX39B, DDX3X, DDX41, DDX42, DDX46, DDX47, DDX5, DDX6, DEPDC7, DGAT2L7P, DHCR24, DHCR7, DHX15, DHX30, DHX36, DHX57, DHX8,
DHX9, DIAPH1, DIAPH3, DIDO1, DIMT1, DKC1, DLD, DLST, DMAP1, DNAAF4, DNAJA1, DNAJA2, DNAJB1, DNAJC10, DNAJC13, DNAJC9, DNM1, DNM1L, DNM2, DNM3, DOCK1, DOCK2, DOCK8, DOK1, DOK7,
DPF2, DPYSL2, DRG1, DSG1, DSG4, DSP, DUT, DYNC1H1, DYNC1I2, DYNC1LI1, DYNC1LI2, DYNLL1, DYNLL2, EBNA1BP2, ECPAS, EEF1A1, EEF1A2, EEF1B2, EEF1D, EEF1G, EEF2, EEFSEC, EFTUD2, EHD1, EHD4,
EIF2AK2, EIF2S1, EIF2S2, EIF2S3, EIF3B, EIF3D, EIF3E, EIF3F, EIF3G, EIF3H, EIF3I, EIF3K, EIF3L, EIF4A1, EIF4A2, EIF4A3, EIF4G1, EIF4G2, EIF4G3, EIF4H, EIF5, EIF5A, EIF5B, EIF6, ELAVL1,
ELMO2, EMD, EMG1, ENAH, ENO1, ENO2, EPB41, EPM2AIP1, EPN1, EPPK1, EPRS1, EPS15, EPS8L2, ERGIC3, ERLIN1, ERLIN2, ESYT1, ESYT2, ETF1, ETV6, EWSR1, EXOC1, EXOC2, EXOC3, EXOC4,
EXOC5, EXOC7, EXOSC1, EXOSC10, EXOSC2, EXOSC3, EXOSC4, EXOSC6, EXOSC9, FAF2, FANCI, FAR1, FARSB, FASN, FAU, FBL, FCHO2, FDFT1, FEN1, FERMT1, FERMT3, FHOD1, FIP1L1, FKBP8, FLCN,
FLG2, FLNA, FLNB, FLOT1, FLOT2, FN1, FNIP1, FOXK1, FSCN1, FTO, FTSJ3, FUBP1, FUS, FYCO1, FYTTD1, G3BP1, G3BP2, G6PD, GABARAP, GABARAPL2, GALE, GALK1, GALNT1, GAPDH, GAR1,
GARS1, GART, GATAD2A, GATAD2B, GCN1, GDI2, GEMIN4, GFAP, GFPT1, GFPT2, GLA, GLRX3, GLUD1, GM2A, GMPPA, GMPS, GNA12, GNA13, GNA14, GNAI2, GNAI3, GNAL, GNAO1, GNAS, GNAT3,
GNL3, GPC4, GPC6, GPI, GRB2, GRK2, GRK3, GRSF1, GRWD1, GSDME, GSPT1, GSTK1, GSTO1, GSTP1, GTF2I, GTF3C1, GTF3C2, GTF3C3, GTF3C4, GTPBP4, GUCY2F, GULP1, H1-0, H1-10, H1-2,
H1-5, H2AC1, H2AC4, H2AZ2, H2BC11, H2BC12L, H2BC13, H2BC21, H4C6, HACD3, HADHA, HADHB, HARS1, HAT1, HBS1L, HDAC1, HDAC2, HDLBP, HEATR3, HELLS, HIP1R, HIRA, HLA-B, HLTF, HMGA1,
HMGB1, HMGB2, HMMR, HNRNPA0, HNRNPA1, HNRNPA2B1, HNRNPA3, HNRNPAB, HNRNPC, HNRNPD, HNRNPDL, HNRNPF, HNRNPH1, HNRNPH2, HNRNPH3, HNRNPK, HNRNPL, HNRNPM, HNRNPR, HNRNPU, HNRNPUL1, HOXA3, HP1BP3, HPRT1, HSD17B10,
HSD17B4, HSDL2, HSP90AA1, HSP90AA2P, HSP90AA4P, HSP90AB1, HSP90AB2P, HSP90AB4P, HSP90B1, HSPA12A, HSPA1B, HSPA1L, HSPA4, HSPA4L, HSPA5, HSPA6, HSPA7, HSPA8, HSPA9, HSPB1, HSPD1, HSPE1, HSPG2, HSPH1, HTATSF1,
HYOU1, IARS1, IDH1, IDH2, IDI1, IGF2BP1, IGF2BP2, IGF2BP3, IGF2R, IK, IKBIP, IKBKB, IKBKE, IKBKG, ILF2, ILF3, ILK, ILKAP, IMMT, IMPDH2, INTS1, INTS12, INTS13, INTS3, IPO4,
IPO5, IPO7, IPO8, IPO9, IQGAP1, IRGQ, ITGA4, ITGA5, ITGAV, ITGB1, ITGB2, JUP, KANK2, KARS1, KBTBD6, KCNH2, KCTD12, KDELR1, KDM1A, KEAP1, KHDRBS1, KHSRP, KIDINS220, KIF11, KIF21A,
KIF27, KIF2C, KIF4A, KIF5A, KIF5B, KIF5C, KIFBP, KLC1, KMT2D, KPNA1, KPNA2, KPNB1, KRT1, KRT10, KRT13, KRT14, KRT16, KRT18, KRT2, KRT24, KRT3, KRT31, KRT33B, KRT35, KRT5,
KRT6A, KRT6B, KRT6C, KRT71, KRT75, KRT76, KRT77, KRT78, KRT80, KRT82, KRT85, KRT9, KTI12, KTN1, KYAT3, LANCL1, LARP1, LARS1, LASP1, LCP1, LDHA, LDHB, LDLRAP1, LGALS1, LGALS3BP,
LGMN, LIMS1, LIN7A, LLGL1, LMAN2, LMNA, LPCAT1, LPCAT2, LRBA, LRPPRC, LRRC15, LRRC40, LRRC47, LRRC59, LRRC8C, LRWD1, LSM12, LSM2, LUC7L2, LYAR, M6PR, MACF1, MAD1L1, MAGED2, MALT1,
MAN2A1, MAP1B, MAP2K2, MAP2K3, MAP2K7, MAP4, MAPK1, MAPRE1, MARS1, MATR3, MBD3, MCCC2, MCM2, MCM3, MCM4, MCM6, MDH2, MDN1, MED4, METTL13, MIF, MLH1, MLKL, MOGS, MON1B,
MORF4L1, MORF4L2, MOV10, MPP1, MPP2, MRE11, MRPL13, MRPS23, MRPS28, MRPS34, MRPS6, MRTO4, MSH2, MSH6, MSN, MTA2, MTHFD1, MTPN, MTREX, MVP, MYBBP1A, MYH10, MYH9, MYL12B, MYL4,
MYL6, MYO15B, MYO1E, MYO1F, MYO6, MZT2A, MZT2B, NAA15, NACA, NACC1, NAP1L1, NAP1L4, NAPA, NAPG, NARS1, NAT10, NBN, NBR1, NCAPD2, NCAPG, NCAPH, NCBP1, NCKAP1L, NCOA7, NCOR1,
NCOR2, NCSTN, NDC80, NDUFA2, NDUFA5, NDUFA9, NDUFS1, NDUFS3, NDUFV2, NECAP2, NEDD4, NEK9, NELFB, NELFCD, NFIC, NFKB1, NHP2, NIBAN1, NIBAN2, NIP7, NIPBL, NIPSNAP1, NIPSNAP2, NKRF, NOC3L,
NOLC1, NOM1, NOMO1, NONO, NOP2, NOP58, NPM1, NR2C2, NR2F2, NR2F6, NRDC, NSF, NSMAF, NSUN5, NUCLEOLIN, NUDC, NUDT1, NUDT16L1, NUDT21, NUF2, NUP153, NUP155, NUP205, NUP210, NUP37,
NUP88, NXF1, OGDH, OGDHL, OLA1, OPLAH, ORC2, ORC3, OTULINL, OXSR1, P4HB, PA2G4, PABPC1, PABPC3, PABPC4, PABPN1, PACS1, PAFAH1B2, PAICS, PAIP2, PAK1, PAK4, PARP4, PARVA, PARVB,
PAXIP1, PBRM1, PCBD1, PCBP1, PCBP2, PCF11, PCMT1, PCNA, PDAP1, PDCD10, PDCD5, PDCD6, PDCD6IP, PDHA1, PDHB, PDIA3, PDIA6, PDLIM5, PDLIM7, PDXK, PEBP1, PELP1, PFKL, PFKM, PFKP,
PFN1, PFN2, PGAM5, PGK1, PHB1, PHB2, PHGDH, PI4KA, PICALM, PIK3R4, PKM, PKN2, PKP1, PKP3, PLAA, PLEC, PLIN3, PLK1, PLOD1, PLOD3, PLRG1, PLS1, PLS3, PNN, POFUT2,
POGZ, POLD1, POLE, POLR1A, POLR1C, POLR2A, POLR2C, POLR2E, PPA1, PPA2, PPIA, PPID, PPP1CA, PPP1CB, PPP1CC, PPP2CA, PPP2CB, PPP2R1A, PPP2R1B, PPP2R2A, PPP2R2B, PPP3CB, PPT1, PRDX1, PRDX2,
PRDX3, PRDX4, PRDX6, PRH2, PRKAA1, PRKACA, PRKACB, PRKAG1, PRKCB, PRKCD, PRKCI, PRKCZ, PRKDC, PRMT1, PRMT5, PRPF19, PRPF38B, PRPF4, PRPF40A, PRPF6, PRPF8, PRPH, PRPS2, PRR4, PSMA2,
PSMA5, PSMA6, PSMB1, PSMB2, PSMB3, PSMB5, PSMC1, PSMC2, PSMC3, PSMC4, PSMC5, PSMC6, PSMD1, PSMD11, PSMD12, PSMD13, PSMD14, PSMD2, PSMD3, PSMD6, PSMD7, PSME3, PSMG1, PSMG2, PSPC1,
PTBP1, PTGES3, PTK2B, PUF60, PUM2, PURA, PWP1, PXN, PYCR1, PYGL, QARS, QKI, RAB10, RAB11B, RAB11FIP5, RAB35, RAB3GAP2, RAB5C, RAB7A, RAC1, RACGAP1, RAD18, RAD21, RAD50, RAE1,
RALY, RANBP2, RANBP6, RANGAP1, RAP1B, RAP2B, RARS1, RASAL2, RBBP4, RBBP5, RBBP7, RBM10, RBM12, RBM14, RBM15, RBM17, RBM28, RBM34, RBM39, RBM4, RBM45, RBM4B, RBMX, RBMXL2, RCBTB1,
RCC1, RCC2, RCN2, RCOR1, RFC1, RFC2, RFC3, RFC4, RFC5, RIF1, RING1, RIOK1, RMC1, RNF2, RNH1, RNMT, RNPEP, RO60, ROCK2, RPA1, RPA2, RPA3, RPF2, RPL10, RPL10A,
RPL10L, RPL11, RPL12, RPL13, RPL13A, RPL14, RPL15, RPL18, RPL18A, RPL19, RPL21, RPL22, RPL23, RPL23A, RPL24, RPL26L1, RPL27, RPL27A, RPL28, RPL29, RPL3, RPL30, RPL31, RPL34, RPL35,
RPL35A, RPL36, RPL37A, RPL4, RPL5, RPL6, RPL7, RPL7A, RPL7L1, RPL8, RPLP0, RPLP1, RPLP2, RPN1, RPS10, RPS11, RPS13, RPS14, RPS15, RPS15A, RPS16, RPS17, RPS18, RPS19, RPS2,
RPS20, RPS23, RPS24, RPS25, RPS26, RPS3, RPS4X, RPS5, RPS6, RPS6KA1, RPS6KA2, RPS6KA3, RPS6KA4, RPS6KB2, RPS7, RPS8, RPS9, RPTN, RRM1, RRP1, RRS1, RSL1D1, RSU1, RTCB, RTRAF,
RUVBL1, RUVBL2, S100A9, SACK1B, SACK1D, SACK1G, SACK1H, SAR1A, SART1, SART3, SCAMP3, SCCPDH, SCFD2, SCRIB, SCYL1, SCYL2, SDHA, SDHB, SEC13, SEC16A, SEC22B, SEC23A, SEC24A, SEC24B, SEC24C,
SEC24D, SEC31B, SEC61B, SEC63, SEH1L, SEPTIN2, SEPTIN7, SEPTIN9, SERBP1, SERPINB3, SERPINB8, SERPINH1, SET, SETX, SF1, SF3A1, SF3A3, SF3B1, SF3B2, SF3B3, SF3B4, SFPQ, SFXN3, SH3BP1, SHOC2,
SHROOM3, SIPA1, SIRT7, SLC1A5, SLC25A1, SLC25A12, SLC25A13, SLC25A24, SLC25A3, SLC25A5, SLC25A6, SLC3A2, SLC7A5, SLK, SMAP2, SMARCA2, SMARCA4, SMARCA5, SMARCAD1, SMARCB1, SMARCC1, SMARCC2, SMARCD1, SMARCE1, SMC1A,
SMC2, SMC3, SMC4, SMCHD1, SMN2, SNAP23, SND1, SNRNP200, SNRNP27, SNRNP40, SNRNP70, SNRPA, SNRPB, SNRPB2, SNRPC, SNRPD1, SNRPD2, SNRPD3, SNRPE, SNRPF, SNRPG, SNU13, SNUPN, SNW1, SNX22,
SNX24, SPTAN1, SPTBN1, SQOR, SQSTM1, SRI, SRP14, SRP19, SRP54, SRP68, SRP72, SRPK1, SRPK2, SRPRA, SRRM1, SRRM2, SRSF1, SRSF10, SRSF11, SRSF2, SRSF3, SRSF4, SRSF5, SRSF6, SRSF7,
SRSF9, SSB, SSBP1, SSR4, ST13, STAG1, STAT3, STBD1, STIP1, STOM, STON2, STRAP, STRBP, STX4, STXBP2, STXBP3, SUB1, SUGT1, SUMO2, SUN2, SUPT5H, SUPV3L1, SURF4, SYK, SYMPK,
SYNCRIP, TAF1, TAF12, TAF15, TAF9, TAOK1, TARDBP, TARS1, TBC1D15, TBC1D2B, TBL1XR1, TCP1, TECPR1, TECR, TEFM, TEX10, TFAM, TFG, TFRC, TGM1, TGM2, TGM3, THOC1, THOC2, THOC6,
THRAP3, TIA1, TIAL1, TIMM50, TK1, TKT, TLN1, TMC1, TMED1, TMED10, TMED2, TMED9, TMEM160, TMPO, TNPO1, TNPO2, TNRC6B, TOP1, TOX4, TPI1, TPM3, TPP1, TPR, TRA2A, TRAP1,
TRIM21, TRIM28, TRIM45, TRIO, TRIP12, TRIP13, TRUB1, TSG101, TSLIG3A, TSR1, TSR2, TTBK2, TTC9C, TTK, TTLL12, TUBA1C, TUBA3E, TUBA4A, TUBAL3, TUBB, TUBB1, TUBB2A, TUBB3, TUBB4A, TUBB4B,
TUBB6, TUBB8, TUBG1, TUBGCP2, TUBGCP3, TUFM, TUT4, TWF1, TXN, U2AF1, U2AF2, U2SURP, UBA1, UBA5, UBA52, UBA7, UBC, UBE2L3, UBE2M, UBE2N, UBE2Q1, UBE3C, UBL4A, UCHL5, UGT1A1,
UNC45A, UNC80, UPF1, UPF2, UQCRC2, USP15, USP34, USP39, USP48, VAPA, VARS1, VASP, VCL, VCP, VDAC2, VIM, VPS26A, VPS28, VPS33B, VPS35, VRK1, VSIG8, WAPL, WASHC5, WBP2,
WDFY3, WDR18, WDR33, WDR5, WDR62, WDR77, WIZ, XPO1, XPO4, XPO6, XPO7, XPOT, XRCC4, XRCC5, XRCC6, XRN2, YAE1, YBX1, YBX3, YES1, YLPM1, YTHDC2, YTHDF2, YWHAB, YWHAE,
YWHAG, YWHAH, YWHAQ, YWHAZ, YY1, ZC3H4, ZC3HAV1L, ZMPSTE24, ZNF326, ZNF510, ZNF618, ZNF638, ZW10, ZWILCH, ZYX

Gene set: SEC23B
Sec23 homolog B (S. cerevisiae). The protein encoded by this gene is a member of the SEC23 subfamily of the SEC23/SEC24 family, which is involved in vesicle trafficking. The encoded protein has similarity to yeast Sec23p component of COPII. COPII is the coat protein complex responsible for vesicle budding from the ER. The function of this gene product has been implicated in cargo selection and concentration. Multiple alternatively spliced transcript variants have been identified in this gene. [provided by RefSeq, Feb 2010] (NCBI Entrez Gene Database, 10483)
Link: http://www.ncbi.nlm.nih.gov/gene/10483
